Transcription factor: ZNF683 (zinc finger protein 683)
Species: Homo sapiens
Database: ChEA3 tissue library, fibroblast
Content: genes co-expressed with the factor in samples of this tissue

Co-expressed genes (300):
VDAC1P3, HSPA8P18, AC092106.2, RP11-365H23.1, SRP72P1, HNRNPA1P47, RP11-112J1.3, H3P44, RP11-753B7.2, CTC-534B23.1, CTC-398G3.6, MRPS11P1, PNLIPRP1, HNRNPH3P1, RPSAP9, AGXT, CTD-2158P22.4, AC136289.1, RP11-445P17.5, RP11-477J21.2, RP11-506B6.7, CPLX3, VDAC1P8, CCT5P1, MPPED2,
AFG3L1P, SKA2P1, IGHVII-44-3, LAPTM4BP2, ZNF273, SLX9P1, HSPA8P9, RP11-468E2.6, RPS3P6, RPL7P21, SINHCAFP2, MFAP1P1, MTHFD2P5, RPL5P28, SLC25A45, RTBDN, RP11-397G5.2, HSPB9, RP11-392O18.2, OR7E116P, PKMP5, PSMC1P10, CTD-2521M24.4, HSPA8P5, OFD1P15Y,
RP11-385M4.2, KIF4B, ARSG, MCEMP1, RP11-25C15.1, RASGRP3, CTD-2285G11.1, FGD2, TBXA2R, AHCYP7, SLC35E3, CSF2RA, HNRNPA3P6, KCNE1, CBX1P4, DDX18P5, RP11-447H19.3, ATP5PBP3, SETP1, SLC25A6P2, BNIP3P28, RP11-574M7.2, HNRNPA3P1, CLDN18, RPSAP4,
AC144530.1, RP11-55K22.2, PHB1P18, WBP2NL, RP11-280O24.3, GAPDHP70, TASL, PBX2P1, ANKRD19P, RBM34, CCT7P2, TBC1D27P, GAPDHP60, KIAA2012, OR4G2P, KIF6, HNRNPA1L3, PLPP2, MORF4, NDUFAB1P1, GPATCH11P1, TPT1P10, OR4G4P, RP11-430H12.2, CTD-2063L20.1,
EEF1A1P42, RPL7P59, VSTM1, NBPF17P, LDHAP5, NPM1P45, AC069213.4, SPRTN, RPL19P20, MTND2P12, RP5-854E16.2, ARL11, LPO, RASSF6, UQCRHL, PTPN7, RP11-889L3.1, RP11-7D5.2, RP11-101E19.8, ZNF345, RP13-198D9.4, CFL1P3, TMEM232, AP005901.1, MAP4K1,
RAB9BP1, RP11-25J3.2, CTC-360J11.7, RPS4XP13, SNRPGP9, MEFV, RP11-159H22.1, ATP5MGL, ARHGAP42P5, CTD-2160D9.1, AC104389.32, TRIM73, LRRC74BNL, RPL23AP2, RP11-90O23.1, HNRNPA1P22, RPL13P, KLF17, IYD, PKP4P1, CTC-281F24.3, RP11-347J14.4, SLC30A2, FAM13A, TNFSF14,
RP11-466F5.6, RPL19P21, CTD-2006C1.13, RP11-110J1.2, PRSS40A, AP000275.65, RBBP4P4, AC013474.4, RP11-198M15.1, ZNF169, H2BP6, CLEC7A, FRMPD3, RPL13AP23, HNRNPA3P13, GNG5P3, RSPH10B2, SLC37A2, SMPD3, NOS2P3, RPL29P25, NUCLEOLINP2, CAP1P2, GRPEL2P2, RSPH10B,
ZDHHC8BP, TFR2, RPL36AP45, CTC-507E12.1, HMGB1P39, CLEC4C, CBX3P9, PBOV1, TUBB1, RPL7AP7, RP13-140E4.1, NPM1P5, NR1I3, CD300LG, ACSM4, ZNF157, AC011290.5, CTBP2P5, OR7E31P, RP11-529A4.12, FCRL2, GPR65, LAMB4, BANF1P3, RP3-412A9.15,
ATP6V0D2, RP11-231P20.2, RP11-363H12.1, CEP112, RP11-144L1.8, UBE2NP1, PSMC1P9, SYTL1, MARCHF2, RHBDL2, CDC20B, CLEC3A, RP11-166B2.1, RPS3AP44, SLC71A3P, AC010894.4, NPM1P46, AC138645.2, RP1-303A1.1, TERB1, CBX3P5, DHDDS, FEM1A, RP11-50D9.4, ANKRD45,
XXBAC-BPG111L9.8, YWHAQP5, CCL22, SCTR, ABHD1, SLC52A1, SOX7, CTD-2200P10.1, DNAAF1, FRMD8P1, HSP90AB3P, HNRNPA1P60, RP11-364B6.2, LILRB1, IL23R, LINC03042, PPIAP26, TMEM266, SLC4A1, FLACC1, RP11-69I13.1, ZNF662, STAG3L5P, PRR23C, PAPLN,
THRAP3P1, RCSD1, FABP2, CTB-47B8.5, SPATA6L, DUX4L32, MPV17L, RP11-420K10.1, ATF6, PDXDC2P, RPS4XP22, ACER1, RP11-99A14.1, RP11-489M13.1, PHB1P7, CFAP97D1, RP11-175P13.3, XAGE5, PRPF38AP2, RP11-516A11.1, C6orf163, HNRNPA1P55, TPTE2P6, HNRNPA1P34, AC006014.8,
RP3-347M6.2, AHCYP4, RPS2P35, AC025750.7, EIF4A1P4, AL365202.1, GPHRB, NGDN, RFPL4AP5, ZNF396, GDI2P1, FCSK, H2BC13, CTD-2571E19.3, IGLV1-41, CYP4F62P, LMNTD1, RP11-274E7.2, CLK2P1, RP11-603J24.7, AL049794.1, MRPS31P2, PCDHGA8, ARHGAP15, PKMP1
